# 16491124-Table1

Organism: Homo sapiens
Source: Harmonizome dataset GeneSigDB Published Gene Signatures
Set type: PubMedID
Association: gene-PubMedID associations by PubMedID of publication reporting gene signature
Measurement: association by data aggregation

Genes (104):
- MPHOSPH6 (M-phase phosphoprotein 6)
- ALDH4A1 (aldehyde dehydrogenase 4 family member A1)
- HPX (hemopexin)
- CERS4 (ceramide synthase 4)
- MLPH (melanophilin)
- HGD (homogentisate 1,2-dioxygenase)
- TRIL (TLR4 interactor with leucine rich repeats)
- SMO (smoothened, frizzled class receptor)
- TFAP2B (transcription factor AP-2 beta)
- SULT1A1 (sulfotransferase family 1A member 1)
- ABCA8 (ATP binding cassette subfamily A member 8)
- PEX11A (peroxisomal biogenesis factor 11 alpha)
- MARCHF3 (membrane associated ring-CH-type finger 3)
- PLOD2 (procollagen-lysine,2-oxoglutarate 5-dioxygenase 2)
- SGCB (sarcoglycan beta)
- CALU (calumenin)
- SPDEF (SAM pointed domain containing ETS transcription factor)
- PLAUR (plasminogen activator, urokinase receptor)
- FSCN1 (fascin actin-bundling protein 1)
- GALNT6 (polypeptide N-acetylgalactosaminyltransferase 6)
- CRAT (carnitine O-acetyltransferase)
- PMAIP1 (phorbol-12-myristate-13-acetate-induced protein 1)
- POPDC3 (popeye domain cAMP effector 3)
- CRISP3 (cysteine rich secretory protein 3)
- TMEM62 (transmembrane protein 62)
- GALNT7 (polypeptide N-acetylgalactosaminyltransferase 7)
- TFF3 (trefoil factor 3)
- FOXA1 (forkhead box A1)
- LRIG1 (leucine rich repeats and immunoglobulin like domains 1)
- AGR2 (anterior gradient 2, protein disulphide isomerase family member)
- TRGC2 (T cell receptor gamma constant 2)
- XBP1 (X-box binding protein 1)
- GGT1 (gamma-glutamyltransferase 1)
- RASL10A (RAS like family 10 member A)
- CYP4F8 (cytochrome P450 family 4 subfamily F member 8)
- ALCAM (activated leukocyte cell adhesion molecule)
- AZGP1 (alpha-2-glycoprotein 1, zinc-binding)
- WDR33 (WD repeat domain 33)
- ANP32E (acidic nuclear phosphoprotein 32 family member E)
- PAPSS1 (3'-phosphoadenosine 5'-phosphosulfate synthase 1)
- PYGL (glycogen phosphorylase L)
- CIRBP (cold inducible RNA binding protein)
- FOXC1 (forkhead box C1)
- RHOB (ras homolog family member B)
- DSC2 (desmocollin 2)
- KMO (kynurenine 3-monooxygenase)
- PDCD4 (programmed cell death 4)
- SERPINB5 (serpin family B member 5)
- ABCA12 (ATP binding cassette subfamily A member 12)
- TRIM3 (tripartite motif containing 3)
- PIP (prolactin induced protein)
- FA2H (fatty acid 2-hydroxylase)
- HMGCS2 (3-hydroxy-3-methylglutaryl-CoA synthase 2)
- TNIK (TRAF2 and NCK interacting kinase)
- BRINP3 (BMP/retinoic acid inducible neural specific 3)
- SPP1 (secreted phosphoprotein 1)
- REEP5 (receptor accessory protein 5)
- GPD1L (glycerol-3-phosphate dehydrogenase 1 like)
- NNT (nicotinamide nucleotide transhydrogenase)
- LASP1 (LIM and SH3 protein 1)
- RND1 (Rho family GTPase 1)
- KCNMA1 (potassium calcium-activated channel subfamily M alpha 1)
- TOX3 (TOX high mobility group box family member 3)
- APOD (apolipoprotein D)
- SLC16A1 (solute carrier family 16 member 1)
- ECHDC2 (enoyl-CoA hydratase domain containing 2)
- EHBP1 (EH domain binding protein 1)
- SCUBE2 (signal peptide, CUB domain and EGF like domain containing 2)
- CYB5A (cytochrome b5 type A)
- ATP11A (ATPase phospholipid transporting 11A)
- ALDH3B2 (aldehyde dehydrogenase 3 family member B2)
- TNXA (tenascin XA (pseudogene))
- SPIDR (scaffold protein involved in DNA repair)
- PRLR (prolactin receptor)
- TBC1D9 (TBC1 domain family member 9)
- CPD (carboxypeptidase D)
- SERHL2 (serine hydrolase like 2)
- DCXR (dicarbonyl and L-xylulose reductase)
- NEIL1 (nei like DNA glycosylase 1)
- DEK (DEK proto-oncogene)
- FERMT1 (FERM domain containing kindlin 1)
- SLC16A2 (solute carrier family 16 member 2)
- FGFR4 (fibroblast growth factor receptor 4)
- AR (androgen receptor)
- WWTR1 (WW domain containing transcription regulator 1)
- ABCC6 (ATP binding cassette subfamily C member 6)
- FASN (fatty acid synthase)
- CEACAM6 (CEA cell adhesion molecule 6)
- TIMP2 (TIMP metallopeptidase inhibitor 2)
- FAM174B (family with sequence similarity 174 member B)
- LMO4 (LIM domain only 4)
- DHRS2 (dehydrogenase/reductase 2)
- BMERB1 (bMERB domain containing 1)
- C1orf115 (chromosome 1 open reading frame 115)
- CTSV (cathepsin V)
- CLCA2 (chloride channel accessory 2)
- PARVB (parvin beta)
- LRRC31 (leucine rich repeat containing 31)
- CHST3 (carbohydrate sulfotransferase 3)
- KRT16 (keratin 16)
- CLIP4 (CAP-Gly domain containing linker protein family member 4)
- ARTN (artemin)
- PBLD (phenazine biosynthesis like protein domain containing)
- SIDT1 (SID1 transmembrane family member 1)

Study: PMID:16491124
Link: http://genesigdb.org/genesigdb/signaturedetail.jsp?signatureId=16491124-Table1
